regulation of response to endoplasmic reticulum stress
Homo sapiens, Gene Ontology annotations

Any process that modulates the frequency, rate or extent of response to endoplasmic reticulum stress.

Identifier: GO:1905897
Synonyms: regulation of cellular response to endoplasmic reticulum stress; regulation of ER stress response; regulation of response to ER stress
Parent terms: is a regulation of cellular response to stress
Regulates: regulates response to endoplasmic reticulum stress
Child terms with annotated genes: regulation of endoplasmic reticulum unfolded protein response (37); regulation of endoplasmic reticulum stress-induced intrinsic apoptotic signaling pathway (32); negative regulation of response to endoplasmic reticulum stress (50); regulation of ERAD pathway (26); positive regulation of response to endoplasmic reticulum stress (40)
Aspect: biological process
Evidence codes: IBA biological aspect of ancestor; IEA electronic annotation; IMP mutant phenotype; ISS sequence or structural similarity

Genes annotated directly (4):
- NUPR1 (nuclear protein 1, transcriptional regulator): involved in, IMP PMID:30451898; ISS; IEA
- MANF (mesencephalic astrocyte derived neurotrophic factor): involved in, IMP PMID:29497057
- SIGMAR1 (sigma receptor chaperone 1): involved in, IBA
- MBTPS2 (membrane bound transcription factor peptidase, site 2): involved in, IBA

Further genes annotated to more specific terms (89):
ABCA7, AGR2, AKT1, AKT2, AKT3, ALOX5, APP, AQP11, ATAD3A, ATF6, ATF6B, ATXN3, ATXN3L, BAG6, BAK1, BAX, BBC3, BCAP31, BCL2L1, BCL2L11, BFAR, BOK, CAV1, CLU, COPS5,
CREB3, CREB3L1, CREBRF, DAB2IP, DDIT3, DDRGK1, DNAJB9, EIF2AK3, ERN1, ERP29, FCGR2B, FICD, HERPUD1, HSPA1A, HSPA5, HYOU1, IKBKG, LPCAT3, LRRK2, MAGEA3, MIR199A1, NCK1, NCK2, NFE2L2, NR1H2,
NR1H3, OPA1, PARK7, PIGBOS1, PIK3R1, PMAIP1, PPP1R15A, PPP1R15B, PRKN, PTPN1, RACK1, RNF183, RNF185, RNFT1, RNFT2, SELENOS, SGTA, SHISA5, SIK2, SIRT1, STUB1, SVIP, SYVN1, TMBIM6, TMEM259,
TMEM33, TMX1, TXNDC12, UBQLN1, UBQLN2, UBXN1, UBXN2A, UFL1, USP13, USP14, USP19, USP25, WFS1, XBP1
